Organism: Homo sapiens
Source: miEAA, NPInter mature

microRNAs (14):
hsa-miR-1179, hsa-miR-146a-3p, hsa-miR-370-3p, hsa-miR-1260a, hsa-miR-221-3p, hsa-miR-328-3p, hsa-miR-329-3p, hsa-miR-412-3p, hsa-miR-200c-3p, hsa-miR-362-5p, hsa-miR-1260b, hsa-miR-760, hsa-miR-1244, hsa-miR-186-3p

microRNA set: RCBTB1
